# chemical compound excretion: increased (UDP-D-glucose)

Organism: Saccharomyces cerevisiae S288C
Source: Saccharomyces Genome Database phenotype annotations

Genes whose perturbation gives this phenotype (2):
- YEA4 (Yea4p): overexpression, classical genetics PMID:18693752
- HUT1 (UDP-galactose transporter HUT1): overexpression, classical genetics PMID:18693752

Parent terms: is a chemical compound excretion: increased
